ZNF639 (zinc finger protein 639) (part 2 of 4)
Homo sapiens, GTRD 20.06

Method: at least one ChIP-seq meta-cluster of the factor in the promoter, -1000 to +100 bp from the transcription start site

Bound genes, continued:
HMGN3 ENSG00000267047 SUGT1P4-STRA6LP-CCDC180 DDX11-AS1 OSBPL9 RPS3 CHID1 AL512604.3 SLCO3A1 ADPRH TMEM222 CDC42BPB UBE2F CCPG1 SMCO4 POLM SIGLECL1 PRDM10-DT AC015912.3 TELO2 SLC38A9 IDH3B RPL21 BBS2 NRF1
DUBR CDK13 ZNF562 ZNF266 RPN1 ENSG00000272459 TRAPPC13 EPC2 RPL4P6 SGO1 GOLPH3 SAMSN1 UQCRH MCFD2 NOP14 PUM2 AC068987.2 H2AC20 TSHZ1 SUPT6H ENSG00000258633 GCN1 AKAP1-DT ZHX3 RAB3IP
LOC101927495 CCDC102B ACTG1P25 COPG1 ENSG00000240790 ENSG00000228782 TNFRSF13C C1GALT1C1 YWHAG CACNB3 NOP53 HOXB9 FOXA1 AC009065.7 TMEM45B NPHP1 UHRF1 ENSG00000267699 PKNOX2 NIPSNAP2 SLC35F3 TUBGCP5 PYGO2 ENSG00000225806 PYGB
ATF3 DRD2 EML4 SLC41A3 RPGR CHCHD5 RBPJ MANBAL ENSG00000253603 CFAP74 POLG MIR4706 CAV2 TOP2A DUSP16 IL13RA1 NELFB LNCOC1 BCAT1 LATS2 UCP2 PUS1 MKKS ACAD11 EMD
RAB31 C5AR1 PERP ZNF252P MASTL HRH3 UNC5B-AS1 LINC02249 RPL22 SYT3 STC2 FHOD1 TOMM6 MAP2K5-DT MPG C3orf86P VEZF1 WDR75 HGH1 PWWP2B BMS1 GPATCH8 SPC24 CHKB-DT YPEL4
CDC42EP1 SEC61G ABI2 TM4SF4 EIF4H CYP4A11 AC024651.2 SSBP1 ENSG00000246560 UBE2R2 WWC2-AS1 TGFBR1 IMPACT AC015813.1 TAF11 MISFA HIRIP3 RPS21-DT LOC100996660 TLCD3A PARD6A AL445490.1 TCAM1P RANBP1 SDE2
RNASEH1-DT ROM1 COG7 ENSG00000273734 SWI5 GGCX STAT5A ATP6V1F SLC30A5 IFT54 ZBTB20 SLC30A1 DLAT ENSG00000277524 PPP1R9B U47924.2 RPL34 RAB11FIP5 ENSG00000283224 ATP11A-AS1 ZNF205 CLPP SNHG4 LRRIQ3 SFT2D2
INAFM1 FANCG ENSG00000261332 IRF2BP1 MON2 ZFAND3 NSMCE4A LARP4B-DT ZNF572 XPO7 PKN1 DYNLT1 MAPK8IP1 SPATA33 POLR1HASP RN7SL525P CYP2E1 RHOBTB3 COA8 ANLN ENSG00000271741 AC005342.1 RETSAT TMEM233 C18orf32
CCM2L MVK RPLP2P4 EHD2 SNU13 RNU1-108P CIB2 AC079801.1 NFU1 ENSG00000174840 H1-2 PSMD1 DNAH2 TIPIN HSD11B2 TACO1 RIC8A JSRP1 ENSG00000283108 MMP24OS HNRNPU RELN AC016738.1 TYMS TRIM61
GSTZ1 CTU2 ABAT SNHG20 MIDEAS MIOS ENSG00000250666 ZSCAN12 TBCA LOC105369728 NDST1 TNFRSF21 PLIN2 NME2 ENSG00000196295 TRNT1 ALS2 MAP2K4P1 STX3 DEFB122 XKR6 AZIN1 ENSG00000263934 GUCD1 ZFP30
SLC41A1 DNAJC25-GNG10 BMP8B ELAC1 MCM4 ENSG00000272772 PPIH C2 IKZF2 TRMT6 HIPK3 SNRPF MAPK8IP3 CHST11 SIGIRR CELF5 UGDH FLOT2 CCDC174 C2orf15 CEP295 ERBB3 TAL1 GRHL3 RBM4
MED10 SH3GL1 GOT1 LINC01962 AP2S1 ERN1 EOLA2-DT TACC3 E2F8 SNAPC1 ZSWIM8 MACC1 KIAA0930 LOC124904795 LPCAT2 HSD17B12 KIAA1549 SEPHS1 AC004702.1 CPAMD8 LINC00240 AURKA COX19 DCAF13 COL9A3
RCC1L METTL15 ST3GAL2 SLC11A2 SP100 RP9P ITM2C BLVRA PGBD1 SETBP1-DT EIF4E2 LINC02363 NDFIP2 LINC02583 SLC25A51 ZMPSTE24 VPS13B FUZ ARL1 RRP12 C1orf216 TBC1D8B PTGER3 GEN1 MYO19
TAX1BP1 BAD NAA38 DYRK4 SEL1L IRX3 IFI16 ENSG00000268889 SDHAP2 SEC22B ZNF783 GGA1 AL590714.1 PPP1R26 NDUFC2-KCTD14 PITPNA-AS1 NCOA3 CEP83-DT MPV17 TOR1AIP2 PER1 ENSG00000223478 PALS2 UGGT1 BUD23
ENSG00000231840 HOXB2 ENSG00000279584 INKA2 ENSG00000266050 PPP2R5E SRSF5 SMYD5 SNX24 EDEM2 CHD2 TMEM54 SSBP2 ENSG00000267110 AC011468.5 LINC01126 TMEM183A ZNF329 ENSG00000231113 SDHC AL365436.2 EIF4G2 THEM4 FNIP1 RDH10-AS1
LOC100420879 SALL2 IDH3A SLC12A7 USO1 ALCAM CALR3 ZDHHC7 NPDC1 CECR2 TSC22D1 PLAUR RPS28 NIPA1 CXADR JMJD4 ZNF778-DT FBXW11 ITPRIPL2 RPS10 SVIL KIFBP LMLN GCLC CRIP1
MLX CREBZF PYGM PPIB MIR320A CPPED1 ENSG00000277444 NDUFAF5 MED22 CENPW TMEM161B XPC SAYSD1 KDM8 AC074099.1 RYR2 CGN CDKN2AIP TPM3P9 CRB1 NSFL1C ENSG00000228350 BANF1 SLFN11 PPP6R1
ZDHHC21 SSR4 VWA8-AS1 GNAQ SRP19 POGLUT1 RALGAPB MRPL45 ZNF501 MROH8 ACP1 AP4S1 NEDD1 ENSG00000255730 IZUMO4 LMTK1 ZNF324 BUB1 ZNF607 COL6A2 AL161756.1 MVB12A MCM2 PEX26 RETREG3
AC005523.1 PNMA8A TMEM260 MRPS7 RHEB ARHGEF19 TMEM191A TMEM128 MIR3199-2 OBSCN-AS1 GSTA4 C1orf53 OGFR COG2 ENSG00000272896 SELPLG ATP5MF-PTCD1 ZC3H8 RAPGEF1 AC007686.3 MGC12916 RIC1 ENSG00000283627 HNRNPUL2 LEMD1
CD99L2 SNORD45C MAPK1 ENSG00000280277 MDC1 AC048341.2 MAGEB1 CMC2 SNHG12 AC004917.1 TREML2 KCP XAGE5 MR1 ATP13A1 CNNM3 ENSG00000261092 JKAMP MAML3 VSTM2L ZW10 CHKB AC007663.3 RAP2C SPATA24
NR6A1 TRIM29 LGALS1 SLC26A2 TTC3 PRRC2B ENSG00000270412 CCNC MRPL18 TRA2A TRMO ABCA5 AC079305.3 LDHB MAP2K4 RAB8A MED28-DT NFYC FAHD2A ENSG00000167807 FBXL18 UBE2M THAP4 WDR90 TULP3
FAM184A THBS3-AS1 WASHC2FP RAB9A MEIG1 PPM1G AC023509.3 LYRM2 PDK2 KPTN NCOA1 ENSG00000272562 ENSG00000258465 DHRS4L2 MAPK1IP1L SEMA7A IGF2R CKS1B CENPM KPNA2 PSMA8 EMC8 ZNF566 HSP90AA1 FCHO1
USP40 GTF3C4 HTT TXNDC17 SARS2 SDCCAG8 CBX3P2 GAMT KCTD8 RAPGEF6 GTPBP8 DDX17 GAPDHP22 PAOX COPS9 RPS19BP1 MBD2 SIRAL2 TADA2A GNPTAB PPL VPS37B RPS17P3 ZNF280C ARL8A
COQ3 RASA1 KRI1 TREML4 LINC02366 DLK1 CHIC2 CRYZ H4C5 PTPMT1 AGO4 ABRAXAS1 ENSG00000265888 ENSG00000269139 ENSG00000259577 SLC38A10 EAPP DOP1A IKBKG SOCS3-DT FBXO7 PPP4C AC137590.2 ENSG00000234688 SNAP23
SLC25A5-AS1 EIF2B5 PSMD2 ENSG00000230641 TMEM39A ZNF444 DMXL2 PMS2 SYT2 TOMM40 PDCD10 ENSG00000120709 PPIP5K2 CTNNBIP1 TTLL1 DNAJC18 POMGNT2 LBHD1 LIMD1 CAVIN2 PRSS22 MBD5 ICE2 VIM-AS1 IPO9
ACO1 TIMM9 AC104695.4 NPTX1 PCSK1 ZNF169 INCA1 MORN1 AL512598.1 AC016027.1 ENSG00000282996 COX16 RPP40 CUL3 THNSL1 CRY1 RPL10A RPGRIP1L ENSG00000224311 DNAAF4 CDC34 PRELID2 RTF1 LOC124900245 TRABD
ENSG00000255254 GABRB2 UBE3C ENSG00000260874 ZBTB14 MIR4441 FANCB CLASP2 RAB4B ENSG00000224467 HNRNPDL RPL13 KRTCAP2 EIF5A SF3A2 GUSBP2 NEURL1 CTSL SHOC2 MARCHF4 SPECC1 PGP PDCD6 LINC01549 STK17B
MOAP1 FAM107B HYOU1 NPM1 ATF6 ELF2 TGIF1 MIR149 SCAANT1 CASP7 SMIM14 ENSG00000267858 ZNF768 DENND6B ADGRL1 CRPPA-AS1 HUS1 DCPH1 CCDC66 LINC01132 EHMT1 NABP1 QTRT1 FRG1HP ATF1
TMEM50B TM7SF3 TRIP6 EMC3 LOC93429 CYB5D2 NOTCH1 ZNF593 ENSG00000223473 PGK1 SARAF NAA10 AC114489.1 PRR7 RAB37 FN1 KLHL2 ACIN1 GRK3-AS1 KSR1 STAG1-DT ENSG00000260669 HIBCH ENSG00000259826 SLC27A4
SPINT1-AS1 NEK3 ENSG00000237419 SDHAF4 CEP170 ZHX1 AC127496.5 SNRNP27 LIFR USP51 STRN3 REXO2 PDS5B NAIF1 C8orf82 ANKRD62 LINC01777 ENSG00000266959 SCG3 MRFAP1L1 EMC10 KANK2 AP5S1 LYSMD3 LINC01128
SNAPIN ADK FTCDNL1 LOC105371200 MYZAP SLC25A12 AFG2A WDR81 JUND TMEM168 NCAPD3 ENSG00000244573 LAS1L ITGB3BP TRAF5 FYCO1 MAT2A KIF14 NDUFA8 DCDC1 MIR153-1 SNX29 SENP2 ATP5PD CIDEB
RBM15-AS1 ARCN1 KRTAP5-14P TXN CFAP65-AS1 CCDC169 ANKRD37 DNPEP VPS13C AC068580.1 UBA1 ENSG00000237854 HDDC2 RNU11 UTP4 STAT1 PRDM4 DDX39A RSAD2 LINC00886 SYNGAP1 CCND3 RBM23 AF131216.4 TRIM44
SLC9A2 TBK1 DAZAP1 ZGRF1 GUSBP1 AGO1 EPB41L2 ENSG00000272192 SGK3 HARBI1 KLHDC2 TRIP10 PPP2R2A WDR43 RN7SKP54 STX10 ELP6 ENSG00000235549 CUL5 BOD1 SDHAF3 BCLAF1 LMTK3 WNT7A ENSG00000158169
PHB1 DSCC1 DCTN3 PCBP1 MIR4729 ENSG00000273674 BCRP8 SCGN PRKAB2 TACR1-AS1 FRS2 C14orf119 MAD2L1 DENND4B PPP1R21 USP16 LARP1 ACTN1-DT SNHG32 GLOD4 DCK MTFP1 AOC4P ARHGAP42 NPLOC4
SETD1A SYNGR4 C17orf58 RRAGA OTUD7B SMC5 RTCA FAM13A UBTF EXOC3L1 MAFA RAD50 CUEDC1 ALG13 POLR2J2-UPK3BL1 TRADD GGA3 ZBTB41 OSMR ZNF558 ITPR1 GNA11 CHDH PIERCE2 MTX1
THYN1 SERGEF RASL11B TBC1D16 COBL ZNF367 FAM86B3P WNT3 ENSG00000272994 OGA INTS15 PRRC2C PMP22 FGFR2 MOB3A PNKD AL353803.2 NR4A3 TES BRIX1 FSCN1 LOC124904048 LRWD1 ARHGEF37 ENSG00000225446
AHCYL1 BCL7C CCDC167 HMGN3-AS1 TFAP2A SHPRH TREX2 UFD1-AS1 RAD23A ENSG00000257052 ENSG00000233236 ENSG00000228791 ZNF556 ZNF891 DBNDD1 ENSG00000267737 FO704657.1 CNBD2 SCARNA2 APBB1 RNFT1-DT PTCH1 PES1 MCM7 TRAF2
ZSWIM7 PRPF3 LMF2 VTN ENSG00000213888 NR0B2 MAPRE3 ZC3H12A ENSG00000268643 H2AC12 RNF145 ARHGEF25 ENSG00000223804 RN7SKP168 SYCE2 PCNX4 TOPORS CSNK1G3 ENSG00000273155 ZFYVE9 SH3BP2 UQCRQ EXOSC1 DCTN2 TRUB2
GOLGA7B-DT POLN RABL6 ENSG00000279879 CHLSN MIR3188 NAAA GDF15 ENSG00000258529 YIPF5 MIR3178 RABEP1 RBM26-AS1 ZFP82 MAJIN CDC7 AC079610.1 DCTN4 CASP3 SYAP1 EIF3J ENSG00000281311 KCNC1 PNPO WDR18
DPYSL3 RNF19A AC008734.2 SBF2 SIN3B OAF PTPA BMP2K HEATR5A-DT CEP135 NDE1 AREL1 EXTL2 ENSG00000198106 CKS2 ENSG00000244239 LIMK2 SFRP4 EIF3A ZBTB3 PPP2R1A NUTF2 IFT74 BRPF3 ZNF500
IBA57 FZD2 PRKCZ ANO10 MC5R SERPINH1 KANSL1 NCKAP1 PRCC ATPAF1 NARF-AS2 H2BC26 KRAS ZNHIT3 HSPA1L ZNF185 UBXN2A UBTD2 PHOSPHO1 CYP4F3 ENSG00000260657 ENSG00000249069 MAX KDM4B FGFR4
ENSG00000267416 SPATS2L NAGS LAMTOR1 RPS7 ENSG00000259424 MIR4767 MBNL3 ENSG00000227540 NCBP2 EXOG ABHD14B ENSG00000235280 ENSG00000206828 BLMH CARMIL3 MED17 SEC14L1 REV1 TRAF1 DNAJC2 MAFK ENSG00000228293 IRF1 AC246785.3
ZNF839 CYB5R4 TDP2 TRIM69 MAPK9 SREK1IP1 YBX1 MTHFD2L BEND6 FIS1 LINC02453 SMUG1 EIF4A2 ENSG00000279329 LGALS3BP MTFMT PDXDC1 ZNF672 PFDN1 SLC66A3 TEPSIN TMEM198 DENND10 MRPL35 AC091736.1
ENSG00000280247 AP1S2 EIF3L RAB3IL1 HOXB-AS1 PCNX1 KLHL18 RWDD2A VPS9D1-AS1 KDM3A COMMD1 SNORD101 PSD2-AS1 RNFT1 GHITM ENSG00000280303 ENSG00000259641 PRSS51 CDC16 TCF3 ZC3H15 HSPA1B MCL1 NT5C3B CDC14A
MITF KRABD3 RAC1 GRM8 AL139035.1 NCOA6 CGGBP1 AC005288.1 MRPS18B MRPL24 FASN CALM2 ZNF202 RACK1 MLLT6 PIK3R1 ARHGEF11 MXI1 TTBK1 AC068790.6 LMTK2 COPS5 TNK2 HIST1H3B AL136301.1
AC104653.2 AP001062.2 PPP1R18 MRTO4 SPSB3 ATP5ME GRINA GPR85 NUDT17 GRK5 CDHR2 TOLLIP ZNF32 PDS5A CDYL-AS1 LIX1L-AS1 SCAF8 REX1BD ZBED5 LINC01446 AC087623.2 YWHAH UQCR10 ZNF581 NDRG2
CEP104 PSD ENSG00000228839 ENSG00000231188 PCLAF TIPRL MAP3K11 LINC02709 USP44 NDRG3 RAB6B DPF1 HNRNPF AC068724.1 ZNF37BP PKMYT1 RUSC1-AS1 BCL2L2 SF3A1 ANKRD9 ZNF268 ATP6V1A ZNF821 DHX29 TMEM63A
ZNF271P ENSG00000262879 WDR26 ZFAND2B HNRNPA2B1 GAD1 TUFM STON2 MAGOHB ETHE1 IRX5 SMIM2-AS1 RPL7 TTC13 NKAIN4 ADAT2 LSM10 ENSG00000224897 RNA5SP122 LINC01535 PEAK1 LINC03011 GADD45B KATNBL1 TMEM254
SLC25A43 EIF1AX ENSG00000272524 CBFA2T2 LEPR C1D SRCIN1 BECN1 ENSG00000279212 PRKD1 FBXO45 ENSG00000237643 FAM120B ENSG00000237301 HSPA4L U2AF1L4 SLC14A1 NAP1L4 PHF1 AAAS ATF5 ENSG00000244036 SNORA24 ENSG00000283403 RMRP
MPZL2 GATD1-DT C11orf52 NELFA SNHG7 COX6A1 SNORA16A WAPL-DT NBAS ANAPC13 DORIP1 PXK COA4 PPIC ENSG00000267475 ENSG00000271361 CCDC169-SOHLH2 SH3PXD2B ANGPTL6 PKP4 TPD52L2 FCHSD2 CTNNA1-AS1 FKBP5 MIR1205
LINC01409 MICALL2 PIP4K2A GSK3B PGLS RNVU1-19 UBA5 ENSG00000223864 SRPK2 G3BP2 TSLP EEF1D ENSG00000244627 RBM6 NT5DC1 EPHB4 TEX14BP OTUD5 RNA5S12 HIC1 MTCL2 FAM13B PPP1R13B-DT SMG9 GMDS
RNF32 AC009133.4 C14orf39 TOMM20 ENSG00000261485 LL0XNC01-250H12.3 MAPKAPK3 DMTF1 TRIM27 ENSG00000227775 MYL6B SEPTIN1 ZMYM5 ST7-OT4 UBXN7 STIL MRPL1 SIDT2 RALGAPA2 LINC00523 NOPCHAP1 AC004233.2 GMCL1 MIR3143 TTLL5
ENSG00000253013 CC2D2B ESYT2 SNRPF-DT KDM4C SPHK1 RAB8B AC099482.1 ENSG00000257065 ZNF608 HMGN4 MFSD8 CEP78 CDK6-AS1 ENSG00000278922 PTGES3L INSIG2 ZNF649 CYSRT1 SMARCE1 INSIG1-DT FXR1 PIK3CA SLC7A6 ZFP91
COQ9 STX16 CHD1 CCNG2 BACE2 SCLT1 MUTYH FAM193B DDX52 ACAD9 MALT1 TPMT ENSG00000226954 DDHD1 HSPG2 ENSG00000230183 PLEKHH1 RNA5SP478 THTPA MIR22HG ENSG00000232298 ZNF714 APTX PDE6G USP13
LINC02226 ENDOD1 AC022509.3 AC002470.1 SHOX2 MARK1 RHOC ARL8B PRKCE ENSG00000237118 TM2D2 SCML1 PALM DNAL4 PICART1 UBE2D1 WDHD1 PRR5 ABLIM2 LOC105372165 ZNF148 TRIM35 AC142472.1 CORO6 RPS25
SLTM SEMA4A TUBGCP6 GUK1 HOXD1 CCDC122 AC074212.1 AC242426.2 ENSG00000234494 ABR AC012306.2 TPBG ACTR1A CNGB1 COG3 DYNLRB1 RNU1-38P U2AF2 SUPT4H1 AKAP1 ADAM10 PHF14 GNAS AC011815.1 ATG4C
SEC23IP SSC5D GLUD1P3 GK5 TMCC2 THAP9 FIG4 ZNF674 SMIM24 RAD18 RHBDF1 NDUFB4 WRAP53 EBPL PIDD1 ZNF701 GM2A CPSF1 LDHBP1 ENSG00000267852 ENSG00000229927 FAM120C HIRA ATG5 ENSG00000257379
MPHOSPH8 C1QTNF12 B3GALNT2 MGAT1 TMEM200B GRK6 TTC14 SOX18 RALGPS1 GPBP1 LSM2 ENSG00000262728 ENSG00000273257 USP45 RIN3 DHFR2 PRLHR LARP4 LEMD2 AC012564.1 CCDC59 ENSG00000254119 AMDHD2 AC008406.3 ENSG00000264057
SEC62 CPD ZNF589 AL022157.1 CROCCP2 TIMM17A AC124276.1 ZMAT1 ENSG00000259788 FAM131A ENSG00000256164 ZNF225 IKZF5 ARFIP1 LMBRD2 TTC4 SNORA48 MAP4K1 TTC21B ENSG00000271380 EPS15-AS1 ENSG00000218027 EWSR1 FAM9B TLK2
COQ8A AC116036.2 IPMK TBX3 AC068831.6 SLC44A1 WNT5A MRPL43 FAM161B EIF1B ZDHHC20 ATP6V1G2 CLDN1 LOC100130357 CBR4 ZNHIT1 KCNG3 LINC01970 AC136431.1 PTS AGPS-DT NFKBIZ RNU6-416P ULK4 ADARB1
AP4M1 ENSG00000271335 TNNT1 PTPRS PLPBP ANKRD13C-DT PRDX3 AL357314.1 SEMA4C ENSG00000133961 GTF2IRD2P1 PRDX4 ZBED6 SENP8 SEPTIN12 ENSG00000233797 SLEAR UBE2S PSMD10 ABRAXAS2 COX17 MPV17L2 CDK14 UBE2E3 TMPPE
ENSG00000273270 ATP2C1 SETD5 PCGF2 ENSG00000159247 G6PD CTDP1 MPC2 GSDMA SPART NOG ENSG00000273217 PACC1 LINC02691 CIRSR MIR375 MAP3K14 C3orf38 FAM117A PAQR9 RIPK1 ABCB9 ENSG00000248334 UNKL KIAA0586
TRIM13 ZNF691-DT TRMT10C USP21 METTL13 PHACTR1 SLC9A3-OT1 RNU6-835P ALYREF SCLY PPP1R42 RNF150 DERL3 SOCS1 SLC25A53 TMEM150B LRP1 THOC7 TPRKB WDR36 PCMTD2 DHX8 IARS1 PIN1 ZFAND3-DT
BRD2 MAK16 ALDOA MRFAP1 SLC36A4 LRRC49 SLC41A3-AS1 TYW1B MPHOSPH9 WDR20 NDUFAF8 ENSG00000246250 CHD1L CHCHD2 VPS33A GPR3 RPS16 RPS8 ENSG00000271443 ATP5F1C NOL4L WHSC1L2P GPX3 GALNT2 RHBDD3
AP3M2 ST13 FIBP RPL7P23 ENSG00000175170 ENSG00000279613 TAF1D SUGT1P4-STRA6LP AL353708.3 ENSG00000275688 THRA AKAP8L LDLRAP1 NUP107 RFTN1 ENSG00000232947 PLIN4 FBXO31 CIAO2B PGAP1 FERRY3 FBXO11 POFUT3 NRBP1 TNS2-AS1
HMGB1 AC018653.3 SRPK1 COA3 GPR146 DBF4 ITGB3 ANKRD49P2 EDC4 ADAM17 DHPS TYW1 FAM227B UBXN8 KRT80 FANCA SPMIP8 ZBTB1 RPP30 SLC46A3 ENSG00000270177 CXCR4 AC084018.2 MED26 GPNMB
TRPC7 METTL3 DYNLRB2 HS1BP3 CROCCP3 RNU5D-1 ENSG00000282527 ZDHHC6 ZNF782 RALBP1 ENSG00000232065 EIF2B1 EXD2 EPB42 GOLGA5 CNEP1R1 PRKCI ZNF232 SNORD60 ZSCAN5A-AS1 EFR3A RTN4RL1 CASC3 MTHFD2 CAV2-DT
TRIO KIFAP3 IFT70A SIAH2 ELAVL1 TMEM198B ZNF407 SMPD3 AC005899.8 TMEM200A AGFG1 PRPF38A CLOCK HAAO PRMT5 WDR38 ENSG00000124593 FABP5P5 ZNF276 ENSG00000271855 SOX13 ZFAND2A-DT ZNF833P ENSG00000196951 TRAPPC12
PIGC CCT6A COL1A1 TTF2 TMEM170B CRYM NSD1 COPS4 LRRFIP2 ATG3 HSPD1 EMC6 LMNA FZD7 SNORD49A AHSA2P ZNF48 ZNF229 ANTXR1 TXNDC5 ENO3 SEC63 APOC3 CLIP4 RAP1B
RAD21 RPS6KA4 GUSB ENSG00000253480 ENSG00000278861 ANP32A S100Z TSC22D1-AS1 GLIPR2 GFOD2 ELK3 HCCS ENSG00000255968 WFDC3 ZNF236-DT PET117 CHCHD1 CFAP299 SNORA13 CLPTM1L MTCL1 PRXL2A ENSG00000267120 CTBP2 ZNF652-AS1
ENSG00000235084 MRPL32 HDAC2 FBXO28 SUV39H1 ADAM29 TTK NUDT6 PIGB LRRC41 ENOX2 MPRIP CFAP61 TMEM25 USP54 RBMXL1 H3-3A LTO1 MYRIP ENSG00000279397 VPS13B-DT AC112236.2 MEN1 AC024267.6 ENSG00000224032
H3C7 HSPA14 ZMYM1 B4GALT2 TIGD1 TIMM21 RAPGEF3 SAV1 RNF227 PKNOX1 ZNF383 CCN2 PTPRU KIAA2013 BCORL1 EZH2 CDKN2D SNRPD2 HAP1 LINC02863 DCAF11 ENSG00000105889 ENSG00000259251 CSTF2T TSLIG3C
ZNF213-AS1 C10orf88B CYTH1 STOML1 LTN1 ENSG00000283269 ENSG00000231154 MYSM1 BX323046.1 ENSG00000264668 WASHC4 PJA2 PPP5C AC133550.3 ENSG00000271099 PTPRA BTBD2 AC082651.4 EXT2 POMT1 ENSG00000233780 KLHDC8B NDUFV2-AS1 LINC02418 PHF21A
YIF1A PRP4K MAPK11 HSPB9 PLEKHG2 SND1 CADPS2 HLCS-AS1 SACK1D MED25 AC105206.1 GIGYF2 TRAM1 ZNF615 ENSG00000265028 ASH1L LINC03143 AC090844.2 ENSG00000232546 ENSG00000233871 NDUFS3 ENSG00000230910 APOA1 FOXJ3 CPTP
PPT1 ATP6V1D HHATL AP003068.1 H4C4 SLC45A4 ZNF426 THUMPD2 PTK7 FZD5 DAP3 ADAM15 ENSG00000230091 ZKSCAN2 H2BC11 AGPAT3 RNF139 MGAT4B Z93930.2 HERC4 LIG3 ZNF767P SPAG16 C1orf74 KANSL1L
SELENOF UNC50 ENSG00000261067 ZNF106 AL135905.1 Z99572.1 TCP11L2 TRIM41 B3GLCT CPSF2 ATP6V0E2-AS1 LOC105372435 CRLS1 SH2B1 AP003119.3 PNPT1 CCDC92 IL5RA NCBP2AS2 FAM120A MGAT4A KBTBD2 HEXD GRPEL2 NDUFA10
TUBE1 MMD TIGAR MMP11 GRHPR ENSG00000235189 HSPE1 PEMT PRODHLP VWA7 LINC00216 STUM ZWILCH HEXIM2-AS2 ENSG00000260519 POU2AF1 CCDC163 RCE1 ZNF84-DT PXMP4 ADGRF3 UNC13D PPP1CC C2CD5 PMPCB
ART4 TMEM64 BRD1 TBX6 SYCN DBF4B AP000692.2 SART3 ENSG00000230658 AP001437.1 EIF2B3 KDM5C RPL15 GADD45A GNAI3 SMAP1 DLG1 TXNDC9 PDP1 ENSG00000262001 PBK POLE2 KLHL11 ENSG00000278952 UTP6
TXNL4A RTTN RPLP0 MMRN2 TFCP2 THUMPD1 H4C8 PGGT1B TALDO1 VPS4B MOCS2 SPTA1 TIFA CXXC1 LPXN ZMIZ1-AS1 MIR7-3 NUP62 NDUFS1 CCT6P3 AC100791.1 PEAK3 PPP2R2D ANKRD55 AC116351.2
VAMP2 FHIP1A ZNF784 ING2 ENO1-AS1 CHILL1 NUDT1 TRAJ7 ALG8 DENND1C PAK1 TKT VPS41 AL928654.2 NUP58 LOC100419318 MSLNL CD24 ZKSCAN8 CEP164 AC137630.3 LRRCC1 TOR4A SLC25A39 CCDC86
COL4A2 AC073050.1 ENSG00000204060 TOLLIP-DT EIF3G CCDC144A DKC1 NTAN1 REEP4 CP ENSG00000232104 RILPL2 AP1M1 ENSG00000258748 NFE2 AC132216.1 CTTNBP2 DNAJC10 ZMYND19 KCNK1 PIGG CAPN2 FHL2 MIR933 CC2D1B
ZSCAN9 GSDMC MICU2 HPS3 ZC3H11A STK4 DOLPP1 ST7L ANKRD13B STRIP1 MPPE1 RPA1 TESC BKGD IFFO2 ENSG00000229388 CDNF GRK2 STAT5B EXOSC10 AP005329.3 PLXNA2 TBC1D15 TCF20 ARIH1
CFAP20 ATP6V1FP1 NBEAL1 COMMD2 PLK1 PDCD1 LEF1 SNX30-DT CDC42EP4 PEX13 MIR4690 TMEM107 DERL2 MAGIX COMTD1 DUSP11 YAF2 PLEKHJ1 CEP20 RPL35P5 SLC30A10 ZNF587 ENSG00000271888 AC027031.2 EIF4ENIF1
IRAK2 RN7SL774P C20orf96 CREB1 ENSG00000269403 GOLM2 AL732314.6 SAXO1 TMEM143 CLDN23 MIR3936HG CIAO3 DRC4 AC022154.1 RNF166 CYCS MEGF6 RNASET2 MYLIP ETFB CA5A ZEB1-AS1 FTO RBM3 LY6K
TRIM37 STAT6 TRAPPC2B AC020978.5 GPBP1L1 GNB1 ANKRD23 AL023806.1 MED13L RNU6-169P CA8 GLO1 SLC33A1 ADSS2 PACSIN1 PEBP4 ARPC5 TRABD2B AP2A1 GNG4 TFIP11 ENSG00000255513 MIR6089 IFRD2 ARRDC1
FAM133B ABL2 OVOS2P RAB30 ENSG00000240063 ZFAT OSBPL8 COXFA4 SPATA1 WDR1 TMBIM6 MBIP THADA HDHD2 MYLK ZC3H10 BRAT1 ENSG00000277511 UBB ITPK1 CDK5RAP3 UBE3B PLAG1 RNF121 SMIM20
EPB41L4B CELF6 ZNF747-DT LMCD1 TOB2 RBM34 CILP ENSG00000226445 QTGAL TMT1B NKAPP1 SZRD1 TMEM184C ENSG00000279753 THOC3 RAB3IP-DT DUSP18 TMEM186 SRSF10 SEC24B TCP1 TNFAIP1 NUBP2 UGGT2 SLC31A1
ENSG00000225650 FAAP20 AL358933.1 SNURF FAM174A OTUD3 SEPTIN7 NECAB2 ENSG00000269859 ANKHD1-DT ENSG00000258620 CLK1 NUSAP1 AC092119.3 PDE7A ADGRG7 PFN2 ST3GAL1 STXBP5L REN AKAP9 ZNF529 AC134682.1 AL360270.3 DNAJC5
HTATIP2 KMT5B EXTL3 DHRS1 CRELD2 ZNF548 LINC02268 CNNM2 MORC2 RPIA ENSG00000152926 SOD1 ENSG00000275395 NR1D1 RNU6-599P ENSG00000268061 PPM1N NEK8 RWDD1 TMEM120B KCTD18 ARHGEF6 KHSRP EHMT2 CSTB
NSRP1 NDUFA12 VCF1 PPAT ENSG00000280778 ENSG00000233937 EP300-AS1 HR SH3BP5 JAG2 TBC1D23 MTO1 SPPL3 RCC1 URAHP RNA5SP242 CPA5 NUCLEOLIN RXRB CHP1 ENSG00000273537 UBE2V1 ARRDC4 TTC39C CUL4A
PTPN12 TMEM175 HSPA5 SYCE3 TMX3 THAP7 ENTPD2 CXXC5 CLN8 LOC105372244 SGF29 PRDM6-AS1 TMEM51-AS1 ADH4 TCEA1 ARHGAP25 PDZD7 HDAC3 DSTN VEGFA ANKRD7 ENSG00000261439 CENPC YME1L1 RN7SKP92
RC3H1 ENSG00000232332 SMYD3 BRD8 PRIM1 MITD1 PPP2R3B ZCWPW1 NUP35 CDK12 TMEM242 MRPS31P5 RPS29 USP34-DT ENSG00000255992 ITGA3 H2AC4 MTUS1 MANEA SNX9 PLEKHF2 MRPS17 DDX49 UCHL3 CDC37
MAD2L1BP ENSG00000283619 RORA-AS1 ENSG00000260057 H6PD CLPX SMPD2 MAST1 MIR5188 ORC4 USF1 AATBC GMEB1 ALKBH1 DENND2D MECP2 TC2N ZNF223 AL158071.4 NLRP1 XRCC2 IMPA2 MED16 XXYLT1 MARCHF10
GDAP1 AC132872.1 TTC28-AS1 LRRC8C TCF4 SNORA14B SRD5A3-AS1 UGP2 PROX1 PI4K2B IRAK1 HMMR DOK1 ENSG00000271119 ENSG00000282024 RASSF5 INO80B DUSP3 ANKRD30BL ENSG00000267001 COMMD9 ZNF354B ADRA2C MTF2 ZNF554
PCK1 PTPN7 TAT-AS1 RPL28 ENSG00000232756 ZNF350 ROCK1P1 DYNC1LI1 RPL3 FNDC10 DDX56 AC233702.9 HMCN1 GOLGA4 PNRC2 LOC105371430 SAMD14 WASH3P PIK3C2A TEX22 SRP68 ENSG00000231454 PAIP2 AXDND1 PRR29
NFAT5 CNIH4 NOP58 TMEM72 PI4K2A YRDC KIAA0319L ZNF287 LINC02613 CLCN5 FGGY RGS9 THAP5 MAP4K5 ENTPD3-AS1 TEX38 AMACR PIP4K2C LINC00652 CNPPD1 ZNF816-ZNF321P AL392046.1 OPA1 ENSG00000250600 PET100
AC069148.1 ENSG00000215483 STK11 MAT2B SCD ENSG00000244560 FBXL15 ASB6 ABHD5 IMPG1 LMAN2 PYM1 MRGPRG-AS1 RAB10 RPP38-DT AFG1L PDXK CS THG1L MRGBP CD274 HM13-AS1 RNVU1-14 RNU6-1227P MIR5091
CENPF MICAL3 ENSG00000283590 ENSG00000228903 EEIG1 USP10 PDPR2P ATP5MF MYH9 FUS LYRM4 ZC3H4 SHC2 NLRC4 IGFL2-AS1 ZER1 C12orf76 RMP24P1 ORMDL1 AGFG2 RNF216 MPHOSPH6 MTDH SSTR5 ZNF800
ZNF652 ATP6V0C ERF RWDD2B FAM43A PARP16 ZDHHC24 ENSG00000278966 RRP9 MX1 RSRP1 PIP5K1C SDR39U1 UBE2Z ENSG00000223546 PCMTD1 ARID2 DPP9 ARL6IP1 SLC25A32 ZC3HC1 ENSG00000272410 GATM KIF5C HLTF
RPUSD1 WDFY1 PSME3 KEAP1 TRIM67 DYNC2I1 UBA3 WIPF3 OTULIN-DT ZBTB18 TMEM116 NMUR1 NUDT13 ZNF326 MADCAM1 RNU6ATAC PRKAG2 GCKR AC091133.3 HOMEZ AC134043.2 DSN1 FAM193A STK32C NABP2
RCOR1 RPL27 ESF1 LINC01635 WAC UQCC6 GNB4 HYAL3 PLA2G12B SNORA50C RN7SKP91 PPP1R10 RAPH1 ENSG00000283411 PRANCR SNTG1 CDC42EP2 CRAT RNF168 NUDT7 NUDT19P5 SLC35D4 SNX17 LSM14A AC134772.1
YPEL3-DT ENSG00000272967 DAPK3 LACC1 RALY LNPEP SBDSP1 HECW2-AS1 ENSG00000258285 MIR4638 GCFC2 SYNM PYGL DFFB NXPH1 RPL18 ZNF396 SLC6A12 MRPL20-AS1 A1BG-AS1 USP15 CREM PUM3 CAP1 AC131934.1
DRAP1 LOC124903629 RAD54B SORBS1 MIR4421 HNRNPAB CARD19 GAREM2 NGLY1 AC005828.3 PHETA1 PDXDC2P-NPIPB14P PTPRH TIMM13 AC073314.1 ENSG00000214826 Z98884.1 AC010913.1 ZNF211 TBPL1 ANKRD44 TSR2 AC053503.5 PCGF5 ATAD3A
SMPD4 INPP1 ATAT1 ZNF484 APBB2 KAZALD1 GALE SNW1 HSD17B11 ENSG00000248161 FAF2 LINC01732 FAM76B ST20 C8orf58 EHBP1L1 PLXDC1 MLEC CCDC24 UBE2Q2P12 FANCD2 CDK19 RNVU1-32 MTRR IKBKB-DT
ORMDL2 ZNF212 GRB2 SCAND3-AS1 ENSG00000269533 ARF1 NOL7 PNCK CENPI EMC2 LGR4 SNX25 ENSG00000259984 THAP3 ARMC3 SNX7 LINC00200 ZNF445 ANKRD31 DLGAP4 PIP5KL1 MANSC1 MICU3 DENND4A ENSG00000260093
RTF2 MRPL54 JOSD1 FGFR1 FMC1 SIRT7 DDX11L5 CCNJL BEND7 ENSG00000250115 AP001160.2 ZNF286A ZCCHC14 ENSG00000283515 FBXO10 ZNF8-DT AC010504.1 RPS2 ANGPTL4 ARRDC3 AP1S1 SSTR5-AS1 SAP30-DT PLGRKT GEMIN7
R3HDM4 POR DNAJB11 AVL9 PRR13 SMARCD1 SLC39A1 NEDD4L TLCD3B RPL23AP21 BOLA1 ENSG00000230530 SPIDR COPE SCNN1A AC002310.4 SCUBE1 NSA2 JOSD2 ENSG00000279691 RNU1-19P PRKCA ENSG00000164053 RORA SCAMP5
ENSG00000235010 CLINT1 AL109945.1 ENSG00000231513 SLC2A9 RTN4R HIF1AN MRPL13 PI4KA ADRM1 SKIDA1 LOC100130612 PTTG1IP POLR3E SLC24A1 ATP5F1E RPAP1 TBC1D24 KAT7 NPFFR2 TYK2 RPS6KL1 EID2B ARHGEF40 SCMH1
ZBED11 NAT9 NECAP1 HABP4 ZNRD2 LOC646012 AF129075.2 SDHB MIR4252 HSD17B1-AS1 DLG1-AS1 HINT1 ENSG00000249494 ZNF345 LYN DDI2 TNFSF9 MIR3681HG ZDHHC9 AC069287.3 ENSG00000256594 NUP210 SUPT16H LINC00485 SYNGR2
SET TMEM9 POLR1B MTIF3 ARMC1 MTFR1 MTRF1L AC113398.2 ENSG00000258569 AC092468.1 KYAT1 CGNL1 MTCH1 ARFRP1 AC034102.3 SEMA4B SERHL RHOBTB2 ENSG00000225850 ENSG00000273432 CORO1C UNC13A ENSG00000266302 ENSG00000230216 NME5
GCK ENSG00000248118 SAT2 DHODH EXOSC6 OR7E14P BARHL1 ENSG00000260927 BSN MARK3 VGLL4 FOXQ1 RNU5E-4P RXFP3 EPN1 PSMC4 ENY2 EFHB MSL3P1 RAB13 CDH22 PCOLCE LRP12 DNA2 HCG27
LINC01431 ATP5PO MDN1 ENSG00000188002 ZNF407-AS1 CYP27A1 MRPS12 GPR6 AC078846.1 VASH1 KITLG CEBPA-DT FAM32A GSTO2 SOCS7 HROB PGPEP1 PPP1R37 VPS51 PWP2 PON3 GINS3 SPOPL ZNF791 MBD3L1
SEC11A ANGPTL8 ENSG00000254732 SSR4P1 GTSF1 SDHAF2 HEY1 LMO7 TMCC1-DT RNA5SP155 XPO1 VSIG10 CNPY3 LOC124904642 ENSG00000228201 TMA7 HSPA1A MSANTD3 ACSF3 HILPDA INPP5F ZNF433-AS1 DLGAP4-AS1 POLI ZNF704
ESD DNAJC3 BMI1 FBXO22 CAPZB CCDC74B ZNF511 SLC36A1 MAGT1 FBXW5 GOLGA8B JPT1 AGAP3 MCRIP2 ENSG00000255121 YTHDF1 ADRA1A ZNF256 PREP SRCAP-AS1 ZFYVE26 SPATA12 LOC105371062 ZNF667 AC119677.1
CEP131 SLX4IP ECSIT STKLD1 CASP8 GATC CALM3 IFT56 TMEM30A-DT PAN3 SUN1 TXNDC2 LGMN SFR1 LINC01485 ATP7A ZNF497 SLC2A5 TPP2 METTL1 AC079305.1 SNX27 PIM1 SON RRP36
AC104472.1 PSMD11 GLIS1 CELSR1 COASY AC015795.1 PRC1 ALS2CL DOLK C10orf88 BTBD1 SEL1L3 WSB1 ADSS1 FXN NCKIPSD SUV39H2 TSPAN14 ABHD12 PIK3R4 MAP3K9 KDM5B CCDC82 FAM53A MLF2
PATZ1 NINJ1 RPS26 PEX7 FIRRM AP000347.2 AP4E1 FAUP4 TMEM101 ENSG00000272752 IDNK ZNF703 UPF1 ARHGAP21 CCNB1 PICK1 ARAP3 MNS1 SLC48A1 MCAM ENSG00000280893 ATG4A AP1G2 ALMS1 PLXND1
ENAM AL355482.1 AHCYL2 CA5BP1 ENSG00000232412 SERINC5 AP000936.1 KIAA1328 TSPAN12 RNASEH1 PRDM1 ENSG00000274760 R3HDM2 WSB2 GOLGA3 LOC105379327 MARCHF8 AC004771.3 AP001099.1 PSME3IP1 RASSF1 TGFB1 C1orf21-DT MPC1 APPL2
SRC PELI3 PABIR1 TEKT4 PLS1 RUVBL2 PAPLN KANSL1-AS1 UBR7 NOL6 EPS8L1 MIF4GD-DT ANAPC7 ECE1 CZIB ZNF410 RPL23AP82 RNA5SP96 MBNL1 TSPAN18 ENSG00000223768 AFTPH LTV1 PAGE5 EBP
CSAG4 DCXR TMEM164 RN7SL2 TRIM7 CCNE1 NDUFV1 ENSG00000237525 GALNT18 ENSG00000259349 LINC01215 MCF2L RASSF1-AS1 TANGO2 TMEM209 PROX1-AS1 WDPCP ENSG00000267059 SNRNP70 MYH10 BAZ2B DSP KCTD15 H2AC6 AL359182.1
CTNND1 BSX SDHA LAP3 GRAMD1C DHRS4-AS1 ARMH4 PLAAT3 ZNF366 MLLT1 MICB XRCC5 MAPT CDK16 APH1A TAF9B FAM186A TSSK6 CDH13-AS2 MTR RIOK2 TIMM29 LRRC75B LUC7L3 MRPS15
LINC01600 RNU6-327P CEP192P1 YTHDF3 HS1BP3-IT1 ZFP2 CAP2 NDUFV2 MS4A6E HADHB HOXC10 GNS RPTOR CASZ1 AC144836.1 STARD7 AC017083.1 ZNF566-AS1 RNA5SP492 RNF25 FGD6 ZNF808 PAG1 MAT1A SYP
CTR9 LOC124902453 TK1 LOC105370532 ENSG00000251396 LLGL1 EIF2B2 POLR2E STX8 PPP1R3F AC090527.3 OPA3 KLHDC9 H2BC17 NIPSNAP3B SLC25A37 DUSP23 MIR142HG TCAF1 PSMA3-AS1 ENSG00000283563 SLC9A1 OPN4 PRELID3BP5 HCG15
NPHP3 PLAAT1 ENSG00000230021 UBA6-DT CIZ1 THUMPD3 ODAD1 CENPT CPNE8 CWC22 MED6 TMEM14B KPNA4 CASP2 ZNF341 MIF4GD ENSG00000279453 AC008443.4 KATNAL1 GNL3 SLF2 SNORA26 KIF26A UBA2 RING1
LINC02985 FER1L4 AC017116.1 XRN1 CCNL2 GTF3C2-AS2 TTC1 TMPO KDM1A AP000757.2 G2E3 ENSG00000272888 SECISBP2L ENSG00000258881 LSM12 OTULINL ENSG00000182912 HDAC8 NDUFA7 AC145285.6 TCIM PLXNC1 HDIP1 MANF ENSG00000277112
FASTKD1 CADM2 PUF60 RPS6KA3 NAMPT-AS1 AL390294.1 TLE6 AC025442.1 AGPS P3H3 ENSG00000266673 COPB2 TRIM3 ENSG00000115239 PSMD3 KCTD9 ENSG00000283233 FBXL2 LINC01194 SNORD3J COMMD7 MYCBP GMIP YIPF2 UBE2V2
RNA5SP283 ZDHHC4 RUSC2 DAGLA TMEM115 ENSG00000145391 TNFRSF8 SNORD58B PJVK AZI2 GALK2 ANAPC2 ENSG00000274259 SLCO2B1 NT5M TRPV2 ABL1 PYCR2 AP001180.2 RBFOX2 VAMP7 C1GALT1C1L IST1 SYVN1 ENSG00000282682
TRCR1 NPPB NUDC TMEM245 ENSG00000228242 SMDT1 BTF3 FAR2 RHOG AQR HPS1 ATG9A TBCD GARRE1 LOC105374655 ARFGAP3 TIMM44 TMEM37 EIF4EBP2 SLC22A4 ENSG00000247324 YWHAE RNF207 ENSG00000266575 GOLGA7B
LDB1 PHF19 ENSG00000279227 TMEM14C SVBP TBL1XR1 LIG1 AC007029.1 RBM43 VPS26B MAP3K5 PIGQ AL499627.1 RHBDD1 SEMA3G AC002310.2 EML2 PI16 ARHGAP26 CLTCL1 SSX5 ENSG00000254699 UBE2B SLC7A5P1 RABEP2
JMJD7-PLA2G4B MTA3 AFDN POLA1 GORASP2 ENSG00000235035 MIR3180-5 LINC02980 TOB1-AS1 H2AZ2-DT PRKRIP1 LINC02872 MCEE SPIN4 TCIRG1 AC242426.3 IMPDH1 NISCH SNX4 PPA1 ENSG00000259867 RNF187 SMIM7 ZNF74 ITGB1
ZNF23 ETNK1 MYL12A PML ENSG00000255104 SF3B1 NIF3L1 DCLRE1C CD99 DCUN1D5 SLC25A6 PAPOLA EIF3D NOM1 NTPCR MIR9-3HG ENSG00000248587 ENSG00000167774 KBTBD3 METTL16 ZC3H3 WBP2 CASD1 ENSG00000224616 OSER1
THBS4 C16orf95 TULP2 NDUFS7 LARP1B MFSD11 ARRDC1-AS1 RABGAP1 UBAC1 ZFPM1 COMMD3 CLIP1 USP34 ENSG00000176912 AC122719.2 SMYD3-AS1 SCAMP1 FUBP1 H2AZ1 AC135178.4 ZNF321P ILF2 ENSG00000277427 SCAMP1-AS1 FBLIM1
